Compound: NSC-106547
Species: Homo sapiens
Database: DGIdb

Targets (4):
- ATXN2 (ataxin 2): DTC
- FEN1 (flap structure-specific endonuclease 1): DTC
- PLK1 (polo like kinase 1): DTC
- TSG101 (tumor susceptibility 101): DTC
